Curated Gene Ontology annotations of one organism
Evidence codes: ISS sequence or structural similarity

host cell plasma membrane (cellular component, GO:0020002)
- env (Envelope glycoprotein gp160): located in, ISS

clathrin-dependent endocytosis of virus by host cell (biological process, GO:0075512)
- env: involved in, ISS

fusion of virus membrane with host plasma membrane (biological process, GO:0019064)
- env: involved in, ISS

viral protein processing (biological process, GO:0019082)
- env: involved in, ISS

virion attachment to host cell (biological process, GO:0019062)
- env: involved in, ISS

Organism: Human immunodeficiency virus type 1 (MFA ISOLATE)
